Organism: Homo sapiens
Source: Harmonizome dataset COMPARTMENTS Text-mining Protein Localization Evidence Scores
Set type: cellular component
Association: protein-cellular component associations from automated text-mining of biomedical literature
Measurement: association by text-mining

Genes (27):
- UBE2N (ubiquitin conjugating enzyme E2 N)
- UBE2V2 (ubiquitin conjugating enzyme E2 V2)
- RAD18 (RAD18 E3 ubiquitin protein ligase)
- UBE2H (ubiquitin conjugating enzyme E2 H)
- UBE2W (ubiquitin conjugating enzyme E2 W)
- RNF111 (ring finger protein 111)
- SHPRH (SNF2 histone linker PHD RING helicase)
- UBE2E2 (ubiquitin conjugating enzyme E2 E2)
- OTUB1 (OTU deubiquitinase, ubiquitin aldehyde binding 1)
- UBA52 (ubiquitin A-52 residue ribosomal protein fusion product 1)
- UBE2E3 (ubiquitin conjugating enzyme E2 E3)
- HLTF (helicase like transcription factor)
- CHFR (checkpoint with forkhead and ring finger domains)
- TREX2 (three prime repair exonuclease 2)
- PCNA (proliferating cell nuclear antigen)
- UBE2I (ubiquitin conjugating enzyme E2 I)
- RNF4 (ring finger protein 4)
- UBE2S (ubiquitin conjugating enzyme E2 S)
- UBC (ubiquitin C)
- RPS27A (ribosomal protein S27a)
- SUMO3 (small ubiquitin like modifier 3)
- UBB (ubiquitin B)
- SUMO2 (small ubiquitin like modifier 2)
- XPC (XPC complex subunit, DNA damage recognition and repair factor)
- UBE2K (ubiquitin conjugating enzyme E2 K)
- RAD52 (RAD52 DNA repair protein)
- BRCA2 (BRCA2 DNA repair associated)

Set: ubc13-mms2 complex
A heterodimeric ubiquitin conjugating enzyme complex that catalyzes assembly of K63-linked polyubiquitin chains, which act as a signal to promote error-free DNA postreplication repair; in Saccharomyces the complex comprises Ubc13p and Mms2p. (Gene Ontology, GO_0031372)
